Organism: Pseudomonas aeruginosa PAO1
Source: Gene Ontology annotations
Aspect: molecular function
Evidence codes: IEA electronic annotation

Genes annotated directly (1):
- adhC (alcohol dehydrogenase): enables, IEA

GO term: S-nitrosoglutathione reductase (NADH) activity
Catalysis of the reaction: S-nitrosoglutathione + NADH + H+ = S-(hydroxysulfenamide)glutathione + NAD+.
Identifier: GO:0080007
Parent terms: is a oxidoreductase activity, acting on the CH-OH group of donors, NAD or NADP as acceptor
